# adenine nucleotide transport

Organism: Saccharomyces cerevisiae S288C
Source: Gene Ontology annotations
Aspect: biological process
Evidence codes: IBA biological aspect of ancestor

The directed movement of adenine nucleotides, ATP, ADP, and/or AMP, into, out of or within a cell, or between cells, by means of some agent such as a transporter or pore.

Genes annotated directly (1):
- MRX21 (Mrx21p): involved in, IBA

Further genes annotated to more specific terms (29):
AAC1, AAC3, ANT1, BRO1, BUL1, DID4, DOA4, HSE1, LTV1, MCD4, MVB12, ODC1, ODC2, PET9, PXA1, PXA2, SAL1, SNF7, SNF8, SRN2, STP22, VPS20, VPS24, VPS25, VPS27,
VPS28, VPS36, YEA6, YIA6

Identifier: GO:0051503
Parent terms: is a purine nucleotide transport
Child terms with annotated genes: ADP transport (7); ATP transport (27); NAD transport (2); 3'-phosphoadenosine 5'-phosphosulfate transport (1); 5'-adenylyl sulfate transmembrane transport (1)
